# TG(18:4(6Z,9Z,12Z,15Z)/22:2(13Z,16Z)/20:5(5Z,8Z,11Z,14Z,17Z))

Organism: Homo sapiens
Source: Harmonizome dataset HMDB Metabolites of Enzymes
Set type: metabolite
Association: protein-metabolite associations by manual literature curation
Measurement: association by literature curation

Genes (34):
- APOA1 (apolipoprotein A1)
- APOA4 (apolipoprotein A4)
- APOA5 (apolipoprotein A5)
- APOB (apolipoprotein B)
- APOC3 (apolipoprotein C3)
- APOE (apolipoprotein E)
- CD36 (CD36 molecule (CD36 blood group))
- CEL (carboxyl ester lipase)
- CES1 (carboxylesterase 1)
- CETP (cholesteryl ester transfer protein)
- CPT1A (carnitine palmitoyltransferase 1A)
- CPT1B (carnitine palmitoyltransferase 1B)
- CPT2 (carnitine palmitoyltransferase 2)
- DGAT1 (diacylglycerol O-acyltransferase 1)
- DGAT2 (diacylglycerol O-acyltransferase 2)
- LIPA (lipase A, lysosomal acid type)
- LIPC (lipase C, hepatic type)
- LIPE (lipase E, hormone sensitive type)
- LIPF (lipase F, gastric type)
- LIPG (lipase G, endothelial type)
- LPL (lipoprotein lipase)
- MGLL (monoglyceride lipase)
- MOGAT1 (monoacylglycerol O-acyltransferase 1)
- MOGAT2 (monoacylglycerol O-acyltransferase 2)
- MOGAT3 (monoacylglycerol O-acyltransferase 3)
- MTTP (microsomal triglyceride transfer protein)
- P4HB (prolyl 4-hydroxylase subunit beta)
- PLB1 (phospholipase B1)
- PNLIP (pancreatic lipase)
- PNLIPRP1 (pancreatic lipase related protein 1)
- PNLIPRP2 (pancreatic lipase related protein 2 (gene/pseudogene))
- PNPLA3 (patatin like domain 3, 1-acylglycerol-3-phosphate O-acyltransferase)
- PNPLA4 (patatin like domain 4, phospholipase and triacylglycerol lipase)
- SLC27A1 (solute carrier family 27 member 1)

Link: http://www.hmdb.ca/metabolites/HMDB55479
